myeloid sarcoma
Homo sapiens, Harmonizome dataset DISEASES Text-mining Gene-Disease Association Evidence Scores

Set type: disease
Association: gene-disease associations from automated text-mining of biomedical literature
Measurement: association by text-mining

Genes (66):
MPO, LYZ, CD68, CD33, FUT4, CD34, PGM1, NCAM1, RUNX1T1, PTPRC, MYH11, ADGRA3, EMC10, ELL, CD99, FLT3, NPM1, CD7, HOXC5, LAT, CD163, BCL2A1, PDGFRA, S100A9, HOXC4,
FIP1L1, SNRNP40, CD4, DNTT, PXDN, HOXC6, MLLT10, CD19, ITGB3, CHL1, RREB1, GP1BA, RARA, ABL1, JAK2, CD79A, AGO2, FER, ALK, PIM2, PAX5, HOXD13, CD5, CLEC4C, VAPA,
PYGB, PYGL, CD48, PICALM, PYGM, PAX2, LMNB1, ITGAL, WT1, RUNX1, F8, CEACAM6, ITGAM, PHYH, FGFR1, GYPE
